PMC4820104-pone.0152929.s013.docx-0-ESR1 ESR1
Homo sapiens, Enrichr library Rummagene transcription factors

Study: PMC4820104
Set type: gene sets mined from supplementary tables of open-access papers
Resource: https://rummagene.com/

Genes (27):
ESRRB ETS1 ETS2 ETV1 EXO1 F2 FEN1 FOS FOXA3 FOXK2 FOXM1 FOXO1 FOXO3 FOXO4 FOXP2 FOXP3 FUBP1 GATA3 GBX1 GLI1 GTF2B H2AC4 H2AC8 H2AZ1 H2AZ2
H3-3A H3-5
